# rqcd1

Organism: Homo sapiens
Source: Harmonizome dataset GeneRIF Biological Term Annotations
Set type: biological term
Association: gene-biological term associations from literature-supported statements describing functions of genes
Measurement: association by literature curation

RCD1 required for cell differentiation1 homolog (S. pombe). This gene encodes a member of the highly conserved RCD1 protein family. The encoded protein is a transcriptional cofactor and a core protein of the CCR4-NOT complex. It may be involved in signal transduction as well as retinoic acid-regulated cell differentiation and development. Alternatively spliced transcript variants have been described for this gene. [provided by RefSeq, Oct 2012] (NCBI Entrez Gene Database, 9125)

Genes (2):
CNOT9, EGFR
